GO term: negative regulation of mitotic actomyosin contractile ring contraction
Species: Candida parapsilosis CDC317
Database: Gene Ontology annotations
Description: Any process that stops, prevents or reduces the frequency, rate or extent of mitotic actomyosin contractile ring contraction.
Identifier: GO:1903472
Synonyms: down regulation of contractile ring contraction involved in cell cycle cytokinesis involved in mitotic cell cycle; down regulation of cytokinesis, actomyosin ring contraction involved in mitotic cell cycle; down regulation of mitotic actomyosin contractile ring contraction; down-regulation of contractile ring contraction involved in cell cycle cytokinesis involved in mitotic cell cycle; down-regulation of cytokinesis, actomyosin ring contraction involved in mitotic cell cycle; down-regulation of mitotic actomyosin contractile ring contraction
Parent terms: is a negative regulation of mitotic cytokinetic process; is a regulation of mitotic actomyosin contractile ring contraction
Regulates: negatively regulates mitotic actomyosin contractile ring contraction
Aspect: biological process
Evidence codes: IEA electronic annotation

Genes annotated directly (1):
- CST20 (mitogen-activated protein kinase kinase kinase kinase): acts upstream of or within, IEA
